calcium- and calmodulin-responsive adenylate cyclase activity
Bos taurus, Gene Ontology annotations

Catalysis of the reaction: ATP = 3',5'-cyclic AMP + diphosphate, stimulated by calcium-bound calmodulin.

Identifier: GO:0008294
Synonyms: calcium- and calmodulin-responsive adenylyl cyclase activity; calcium/calmodulin-responsive adenylate cyclase activity
Parent terms: is a adenylate cyclase activity
Aspect: molecular function
Evidence codes: IDA direct assay

Genes annotated directly (1):
- ADCY1 (adenylate cyclase 1): enables, IDA PMID:2022671
